# BHLHE40 (basic helix-loop-helix family member e40)

Organism: Homo sapiens
Source: ChEA3, ReMap ChIP-seq library
Content: genes near the strongest ChIP-seq peaks of the factor, merged over experiments

Putative targets (1453):
CIRBP, MIDN, CIRBP-AS1, ATP5F1D, FAM174C, CBARP, CD7, JUNB, MIR5684, BBC3, KDM6B, SECTM1, KLF16, EFNA2, MIR3190, TMEM88, MIR4530, NR1D1, BHLHE40-AS1, ZFP36, PLEKHG2, ACTB, PIM3, BHLHE40, CYB5D1,
MIR6821, SSBP4, LRRC25, LINC01970, IL40, PRDX2, ISG15, HES4, EFNA3, MALAT1, NEAT1, AP1S1, PIDD1, RPLP2, LINC01977, MIR4653, SNORA52, ABHD17A, CCDC9, FTL, MIR6088, PER1, MIR4505, LINC01962, IER2,
STX10, MIR3189, FOSL1, PNPLA2, CCDC85B, MIR6813, TMC6, REXO1, NOL3, MIR5188, UBC, VGF, SLC25A22, FIBP, HSF4, MKNK2, NAB2, PANO1, PRR7-AS1, EFNA4, PRR7, NEMP1, RGS19, TMC8, MAFG,
MILIP, MIR3188, OPRL1, ERF, ARID3A, JUND, HSP90AB1, ANTKMT, METRN, RNASEH2A, MIR6883, SLC16A3, FOSB, PCYT2, TRADD, MINCR, CBX8, FBXL8, ICAM5, CRACR2B, VAMP2, CBX4, SIRT7, WDR90, AGRN,
MIR6787, ICAM4, PERM1, ICAM1, NPB, FBXL16, CIC, TRIM7, SERPINE1, MROH6, POLR2E, TCEA2, SOX18, HAGHL, CCDC78, RHOT2, ARHGAP45, MIR612, GSK3A, ARHGDIA, LKAAEAR1, MIR4492, ALYREF, STUB1, MCRIP2,
ZNF696, TUBB4B, RHBDL1, METTL26, ANAPC11, BAX, CD151, DBP, PYCR1, SLC29A1, NAPRT, JMJD8, RNU6-927P, ATP6V0C, MIR4647, TNFRSF14, TNFRSF14-AS1, FKBP2, LINC01816, MYADML2, GPX4, CEND1, LAPTM5, GDF15, CTSW,
NOTUM, MATCAP1, WDR24, KIFC2, ZFTRAF1, PDE4A, GSDMD, BEST2, PPP1R14B, CSNK1D, ASPSCR1, SNORD118, HES1, PLCD3, GLI4, DPM2, CDC37, ESRRA, IQCN, ACBD4, SLC34A3, CIMIP2A, PIP5KL1, ZNF512B, TLCD1,
DDIT4-AS1, HNRNPF, HEXIM1, KISS1R, RGL2, ERCC1, PPP1R35, SLC35B2, TMEM107, MED29, NANOS3, PAF1, ZFP36L2, ISYNA1, MAP1LC3B, CXXC5-AS1, CCDC106, EHD1, MRPL4, MYMX, TBC1D17, P4HB, CA11, IZUMO4, UBALD2,
DDIT4, NEK8, GPR137, PIEZO1, PNKP, FOXH1, AKT1S1, LINC01126, STPG3, AMDHD2, PPP1R9B, MOB3A, PLCB3, VEGFB, CATSPERZ, STPG3-AS1, NELFB, TNFRSF13C, SYNGR2, UPK2, FBXO31, CCDC57, RNF224, TOR4A, PPP1R16A,
PTMA, SAMD10, TRMT112, PRDX5, BCL9L, PCBP1-AS1, MRPL28, IRF2BP2, MIR23A, PAGR1, CLDN9, MIR27A, CXXC5, SNORD3J, MIR24-2, MIR4750, PRRT2, ZNF581, TAPBP, ZNF580, PLEKHN1, DNAJC4, PRPF6, CENPM, WFIKKN1,
CYSRT1, MIR192, SNORD4B, MIR6834, B3GNT9, MIR194-2, SNORD42A, HES7, WDR46, PLEC, TRIM41, PFDN6, MIR4638, GREP1, CDK5, SCAMP4, TNFRSF12A, NOXO1, GFER, LMNTD2, DBN1, RASSF7, ADAT3, SLC4A2, SYNGR3,
ID2-AS1, ID2, SOX12, SNORD4A, CLDN6, MIR1244-1, MIR378I, BORCS6, RTN4RL2, POLR2L, MAZ, SGCA, RPS16, NOXA1, EFEMP2, EXD3, NAGLU, UCKL1, ADAM15, ZCWPW1, TSPAN4, TRPT1, PPM1N, PGAP6, U2AF2,
SUPT5H, PTP4A3, MIR210, EXOC3L1, TONSL, MIR210HG, MIR194-2HG, NUDT22, MEPCE, PFN1, RNF208, ENO3, ZBTB7B, MIR4513, MIR1181, BAD, MIR6873, PHF23, SERTAD3, MVP, TBL3, ZBTB22, GABARAP, MSL1, UBE2M,
KCNK4, ENTPD8, SPATA2L, MZF1-AS1, SYNGAP1, LRRC56, NRSN2, HRAS, ZNHIT2, PTK6, PLEKHH3, NRSN2-AS1, ST6GALNAC4, CUTA, THOC6, SLC22A31, TRAF4, TM7SF2, CHMP2A, TIGD5, R3HDM4, HCFC1R1, CSK, MBLAC1, WDR18,
C11orf68, GADD45B, SNORD42B, PKMYT1, CIAO3, DRAP1, LRRC45, ABCA7, RN7SL121P, ASIC3, HSD17B1, DVL2, FSCN1, NAT16, RNF151, TUBB, GPT, E2F4, ZNF526, ALOXE3, DEDD2, BCKDK, CNTNAP1, CENPX, CYP2W1,
SNORA78, FRMD8, MRPL49, SNHG9, TRIB3, RPS2, CAPN10-DT, CAPN10, CCDC88B, TAF6, CDH15, EEF1D, UCKL1-AS1, CNPY4, FAU, FASTK, ZGLP1, RPL18, RN7SKP175, ARMC5, KLHL17, MIR4420, RPL23A, SNORD83B, SAP25,
SPHK2, INAFM1, COX19, PKN1, MDC1, AP3D1, WBP2, NACC1, FBXL18, IRF2BP1, DOT1L, RTN2, ZNF784, LSM4, DCST1-AS1, PHRF1, OAZ1, JSRP1, GLI1, ZC3H3, RN7SKP259, TRMT1, RNF157, PRMT1, SNORA64,
SNORD83A, MGAT4B, MIR7155, MIR6807, CCR10, NME4, PPFIA3, DAND5, RN7SL499P, RN7SL688P, C19orf73, TRIM47, NOC2L, PCBP1, MIR7114, SNORA10, SQSTM1, MAPKAPK3, ANKMY1, RAB34, DDX39A, RHOF, CISH, LENEP, TONSL-AS1,
TMUB1, GPR132, SPACDR, PPDPF, HIC1, SLC25A11, ZNF598, MRFAP1L1, RNA5SP341, NPW, RNF167, BTG2-DT, BTG2, LINC01089, IRF3, SLC38A2, SLC25A45, RN7SL215P, KAT8, PTOV1-AS2, FOXO3, CLIC1, SPAG7, BLOC1S4, SLC25A39,
MSH5, SETD1B, SLC33A2, MSH5-SAPCD1, MIR212, RN7SL811P, GASAL1, RNPEPL1, RMI2, USP3, GADD45GIP1, MIR132, BCL2L12, BMF-AS1, MIR6750, NFIX, CEBPB, LIME1, SOCS1, LRP1, INHBE, SDF2L1, CEMP1, NFKBIE, CEBPB-AS1,
MIR6893, MLLT6, LINC00963, MIR661, ELP5, RNU6-1238P, FLOT1, PHF1, IER3-AS1, SRMS, RNF223, MIR7850, TRIM28, PPP1R37, RNU6-2, CNN2, TMEM259, BCL3, SLCO4A1, RPS15, PTPN6, DNMT1, S1PR2, MIR3178, NDUFB10,
EIF4A1, FNDC11, TSEN34, MBOAT7, GEMIN7-AS1, SLC2A4RG, FOS, AGAP3, FOXA3, HYAL2, MAFK, RN7SL525P, HNRNPL, MIR4734, HEXIM2, CTDNEP1, LINC00528, SNORD43, GATD1, GET3, ESYT1, ZC3H10, MIR6864, MIR4736, FLAD1,
RPS9, CABLES2, IER3, SNORD35B, DAXX, COASY, RPS11, SYMPK, NDUFV1-DT, NDUFV1, CTDSP1, ID1, MIR6737, MIR4322, TFAP4, VPS9D1-AS1, SNORA48, MIR6865, SLC25A25-AS1, ABCB8, EIF5A, RNU6-993P, PRXL2B, F12, MIR324,
NRARP, DENND3, MIR3193, CDKN1A, SACK1E, MZF1, BLVRB, TUSC2, APC2, RNU7-1, TEX19, DDAH2, RN7SL219P, MIR301B, PTGES2, TBC1D10C, ATG9B, PTGES2-DT, MIR150, MIR130B, RBM38, ZNF48, GRINA, VASP, ASB2,
MARK4, ADAP1, RPL41, GEMIN7, RPS21, MIR142, SPTBN4, GPS2, FERMT3, RPL3, HSDL1, LINC01348, NOL4L-DT, DNAAF1, MVD, SNORD35A, MIR22HG, ZFPM1, RPL3L, SNAI3-AS1, SNORD34, C12orf57, CRTC2, SNORD33, PANDAR,
IFI30, LZTS2, ZFP36L1, FBXO24, SNORD32A, MIR4749, LINC02138, PDLIM7, TBC1D24, CDT1, SNORD10, RAC3, HMGA1, SLC34A1, EXOC3L4, HRC, FCGRT, MIR4258, TPGS1, RPL13A, SLC67A1, SHISA8, NAA80, HYAL3, WDR81,
DLG4, CREB3L4, FAM78A, TRIR, VKORC1, FDX2, GRK6, CKS1B, PDZD7, BID, MIR6751, SFXN3, LIN7B, RAD23A, SHC1, ZNF775, ALDH3B1, CLCF1, SCARB1, DUSP28, ST6GALNAC6, LRCH4, ZNF296, SNORA67, MIR5088,
HYAL1, TSPOAP1, SOCS3, CISD3, SLC39A1, PPP1R15A, TNFSF9, ID3, PAQR4, SAMD14, PSD2-AS1, GRIN3B, DECR2, C20orf204, SLC67A1-AS, MIR4726, RNA5SP440, CDC42BPG, SENP3-EIF4A1, PFN3, MIDEAS, MCM7, CD68, ANGPTL6, MIR6749,
PPAN-P2RY11, PPAN, SERTAD1, NDOR1, TMEM203, AP4M1, OVCA2, TRIP10, SLC12A7, TGFB1I1, MIR181C, PYCR3, ZBTB45, GYS1, SENP3, PEAK3, GPR108, LINC02166, JMJD6, METTL23, CYBA, MIR26B, LINC01775, MIR181D, DUSP2,
RUVBL2, MIR6835, LBX2, MYL11, LINC02139, PTOV1-AS1, CD248, PPP1R13L, LBX2-AS1, AURKB, PPP1R27, SNORD105, MIR6791, PIM1, CCDC116, POLR1G, CBX2, SAMD1, C19orf67, LINC01353, NSMF, TPRN, ACADVL, NOS3, TBC1D10B,
DAZAP1, IFRD2, UNC93B1, YBX2, GSE1, ETFB, VPS28, DUSP1, FLT3LG, FOXK2, MIR200CHG, MIR8085, ZMIZ1-AS1, ZMIZ1, GRN, ARMC7, MIR4321, PTOV1, S100P, MIR1199, ATP5ME, SMAD3, CARNS1, MLX, LINC01814,
AXIN1, MIR4645, MIR200C, BRD2, MCRIP1, HLA-DMA, PLEKHA4, NTN3, KLF6, MIR548H2, SNORD105B, KLF10, TNP2, EGR1, SPEN, UBTF, SAPCD2, SYVN1, PCGF1, FAAP20, MIR7846, TNFRSF1B, PUSL1, MIR6515, ACAP3,
ACTG1, BSG, MED24, MISP3, MIR141, MYL5, RN7SL353P, EIF1, TMEM250, MPV17L2, MIR22, CALR, RIN1, B3GALT4, MPDU1, SEPTIN1, BTBD2, LITAF, GCHFR, STAT6, GP1BA, YDJC, LINC00677, LAMTOR4, TSPOAP1-AS1,
AMH, TUBB3, TRPM4, MIR6727, UNC13D, SLC2A4, ANKRD13B, TENT5B, TNFSF13, ARVCF, MIF4GD, P2RY11, PPP1CA, LYL1, BMF, RNU6-487P, MIR339, SEMA4A, TANGO2, EZR, EZR-AS1, FN3KRP, ITGB2-AS1, TNFAIP2, HES5,
RNU6-236P, CDHR2, ZNF276, GSTP1, UAP1L1, GRB7, PRM3, MADCAM1, CARD19, TYMP, RASSF1-AS1, CLDND2, ZNF778, MIR5787, HERPUD1, MIR1229, RMDN3, CIMAP1B, CSRNP1, LINC02481, LINC01770, RAB11FIP1, VWA1, CLDN7, VPS9D1,
CFL1, PROCA1, CLIP2, KREMEN2, MIR6782, PRM1, PRM2, SCO2, GNAI2, MARS1, MIR6775, RARA-AS1, PRR19, SYT5, ELMO3, PRSS8, FASN, LSM2, MDC1-AS1, GLIS2, RECQL4, CD22, ALG12, MIR5004, LY6G6C,
LRRC14, SLC16A5, RNU6-850P, RUNDC3A-AS1, PRCD, LINC00304, RPS6KB2, HSPA1B, CXCR5, DCXR, LMNB2, MAN2A2, MIR5189, SNORA70, MIR152, IL17C, ZNF843, COPZ2, RN7SL684P, HSPA1A, ENTPD2, HSPA1L, DOK3, PCOLCE-AS1, RNF44,
PCOLCE, AXIN2, TBC1D22A, CRELD2, RN7SL513P, FARSA, TLX2, SERPINF2, MXI1, GGA3, SAPCD1, STIP1, SLC49A3, RREB1, DCST1, ADM, DCST2, ZNF771, MAPK12, REX1BD, DENND4B, INTS11, CPTP, MRPS7, EGFL7,
KLF13, SNHG32, MIR191, NDUFAF3, MIR425, AGFG2, CD300A, LAMA5, FSCN2, CACFD1, RALGDS, INAVA, SAPCD1-AS1, GIT1, IFITM3, DALRD3, MIR5196, GCAT, MHENCR, AMPD3, CCDC142, LTBP4, NDUFS8, SNORD48, VARS1,
TTC31, ZNF367, JADE2, GMEB2, H1-0, IL12RB1, CDC34, NEURL4, PSD, MFSD11, TMEM278, RAB3A, MIR6881, TTYH3, TNPO2, ZNF865, SPACA4, KLHDC7B, YTHDF1, EPHA2, PRSS53, REPIN1, CUEDC2, KCNH2, EPOP,
SNAI3, LINC01273, EML2-AS1, FARSA-AS1, BICDL2, BAHCC1, MIR636, NUDT8, MAST3, RN7SL328P, PLXNB2, PAFAH1B3, EML2, ASTL, GAPDH, MPIG6B, MAPK11, LINC01451, MOSPD3, RFC2, CALML6, PLK3, EEF1A2, RN7SKP239, MIR126,
NHERF2, GAMT, SLC25A19, MIR647, MIR106B, TMEM151B, CD79A, PRPSAP1, C15orf62, REXO4, MXRA7, LINC00324, PDPK1, LINC01220, MIR93, SREBF1, SDC4, PTGIR, RN7SL473P, RPS6KB2-AS1, SMIM29, SUPT4H1, NKG7, TRAF7, SNHG19,
FBXL15, CATSPERH, SNORD60, MIR4761, TNFRSF8, MIR25, SCARNA12, VPS51, SRSF2, DYNLT4, KIF22, BRMS1, GPR146, SNORD52, PANK4, PGPEP1, CCR7, TMEM52, ANKRD65, HID1-AS1, MIR6784, LTA, MNT, TLCD2, MIR330,
TBKBP1, C19orf25, SLC25A10, INTS1, TAS1R3, TMEM129, FGR, TACC3, NFE2L1, NPDC1, RHBDF2, TNF, DPH1, C3, GNG8, MOGS, LINGO3, MIR7113, RNASET2, PTPRCAP, PYGO2, MRPL53, NQO2, LINC01011, FN3K,
FSTL3, ATXN7L3, BTBD19, VSIG10L, MAP2K3, MIR6822, DNAAF3, ZBTB7A, TAFAZZIN, MIR146B, RHBDF1, MKLN1, HID1, PA2G4, ZCCHC3, LINC-PINT, TMEM151A, RN7SL600P, ARHGEF1, JTB, MRPL20, SNORA80C, CPNE7, MPG, RASSF1,
ITGB2, TAGLN2, VPS18, RPS6KA4, APRT, VWA7, MAN1B1-DT, TMSB4X, MRPL12, DNASE1L1, PIM2, DDA1, MYH9, MAN1B1, ZMYND10-AS1, GZMM, RNH1, CDKN1C, GPER1, CCDC85C, RAPGEF1, CD2BP2, MSRB1, ZNF627, IGF2R,
RENBP, THRA, RGS14, RN7SL657P, ELOF1, MIR5695, ABHD8, MIR1914, CD72, VEGFA, ISG20, MEF2B, MIR4691, HMG20B, MIR328, KCNN4, SIT1, PTTG1IP, MIEN1, IL21R, AGPAT2, RNU6-131P, SYCE2, SLC43A1, DDX41,
RN7SL649P, RHOV, RN7SL836P, LCN15, SH2D3C, TSC22D4, ORAI2, TRIM8, MARCHF9, SCYL1, LY6G6D, MIR589, YIF1A, UNC45A, SLC43A3, CDK10, CLN8, MIR3621, POLD4, CDK4, CBFA2T3, LRRC26, B4GAT1, QPRT, PPIL2,
MICALL2, GTPBP3, ANO8, SLC35A2, DEPP1, PIK3R2, KHK, MC1R, RPL35, LINC01730, ARPC5L, ZNF487, TRAPPC5, ADM5, MDS2, RN7SL236P, RAB40B, BIRC7, FIZ1, SEMA3B-AS1, MIR4658, SOX15, PGGHG, CORO1B, SSNA1,
SERPINB1, ANAPC2, NTMT1, SEMA3B, MEF2D, MAP2K7, RILPL2, DCTPP1, BLK, RABEP2, MFSD12, C5AR1, AMZ1, SLC39A4, LY6G6E, ANXA2R, TUBG2, SAMD11, ARHGEF19-AS1, HROB, HDAC5, CCDC107, FHOD1, NAPSA, SLBP,
LTB, EEF2K, MUS81, LSM14B, ISG20L2, MIR6797, CCDC24, MGAT3, TMEM210, CCDC197, KLF11, PRKCZ-AS1, SLC7A5, ACSF3, METTL25B, MAFF, WBP1, FFAR1, RNF126, MIR5010, B4GALT2, TICAM1, CPSF1, WDR38, TMEM72-AS1,
ADAMTS13, FGFR3, UBA52, MOGAT3, ARHGEF19, NAA10, TET3, ARHGAP4, LTC4S, SAE1, NBEAL2, RASSF4, DQX1, RPL10, CMIP, NAA40, THAP11, SNAPC4, SYS1, NRM, RNY4P36, ZC3H4, TMEM198, HGH1, MRPL24,
MIR6872, CHPF, SPN, LMAN1L, PSMC3IP, SNORD68, LSMEM2, MRPL43, MIR3196, TNRC18, MIR6808, YWHAQ, POLD1, C9orf50, PTP4A2, WDR6, CHD3, SYS1-DBNDD2, LINC02255, LINC00184, VPS52, C10orf95-AS1, LMNA, ADAMTSL4-AS1, LINC00336,
RPS18, TMEM141, SKI, INO80B-WBP1, NT5DC4, INO80B, IFITM1, TWNK, ARFRP1, TRAPPC14, GFUS, MTX1, THBS3, MYL6B, RTKN, COPS6, ZNF524, TCF3, ODAD1, LINC01629, CD19, EMILIN1, C10orf95, FUT7, GTF2I,
SHKBP1, ATP6V0B, HDAC10, MIR6768, PIK3CD-AS2, GCDH, SMG9, SEPHS2, AEN, SLC15A4, CCNL2, TNNI3, MEX3A, DEF8, RPL13, ZNF628, ZGPAT, VMA22, TPD52L2, NAA38, SMAD7, CETP, IMP4, MATN1, ZFPL1,
MGAT3-AS1, EMP3, CDCA5, REEP6, PCSK4, COTL1, MIR4710, TRIM65, MIR4740, TRNP1, HTRA2, CLCN6, NUTF2, SLC11A1, TUBB4A, IFITM5, PPP1R18, FGFRL1, SET, AUP1, MIR4257, MDK, CDC25B, ORAI3, ARRDC2,
CENPB, IMPDH2, PIGX, NRROS, CDK9, CCDC183, DGUOK-AS1, PCIF1, TMEM134, FAM89B, KLF1, MCEMP1, NLRP6, PHB2, LST1, PLPP7, MIR3960, MRGBP, PDXP, ADGRE5, PCGF2, STK11, EMG1, EHBP1L1, LCN8,
FLOT2, ZNF653, MTHFR, NEK6, CCDC12, CENPT, ARID5A, EPN1, FBXL19, FBXL19-AS1, SLC5A2, ACAP1, TMC4, TBC1D14, PHPT1, HDDC3, RUNDC3A, EPB41, ZNF747, RN7SL466P, ZNF213-AS1, ZNRD2, ZNRD2-DT, TOB2, PIH1D1,
MIR6786, LY6G6F, NAT14
